# zp3

Organism: Homo sapiens
Source: Harmonizome dataset GeneRIF Biological Term Annotations
Set type: biological term
Association: gene-biological term associations from literature-supported statements describing functions of genes
Measurement: association by literature curation

zona pellucida glycoprotein 3 (sperm receptor). The zona pellucida is an extracellular matrix that surrounds the oocyte and early embryo. It is composed primarily of three or four glycoproteins with various functions during fertilization and preimplantation development. The protein encoded by this gene is a structural component of the zona pellucida and functions in primary binding and induction of the sperm acrosome reaction. The nascent protein contains a N-terminal signal peptide sequence, a conserved ZP domain, a C-terminal consensus furin cleavage site, and a transmembrane domain. It is hypothesized that furin cleavage results in release of the mature protein from the plasma membrane for subsequent incorporation into the zona pellucida matrix. However, the requirement for furin cleavage in this process remains controversial based on mouse studies. A variation in the last exon of this gene has previously served as the basis for an additional ZP3 locus; however, sequence and literature review reveals that there is only one full-length ZP3 locus in the human genome. Another locus encoding a bipartite transcript designated POMZP3 contains a duplication of the last four exons of ZP3, including the above described variation, and maps closely to this gene. [provided by RefSeq, Jul 2008] (NCBI Entrez Gene Database, 7784)

Genes (3):
CRISP1 ZP3 ZP4
